# TAF1A-AS1

Organism: Homo sapiens
Source: Enrichr library lncHUB lncRNA Co-Expression
Set type: genes whose expression correlates most with the named gene across public RNA-seq samples
Resource: https://amp.pharm.mssm.edu/lnchub/

Genes (100):
ABHD1, ACOT13, ACOX2, ALG14, ANAPC13, APOC4, ARV1, BCDIN3D, BOLA1, BPHL, BTD, C11orf71, C18orf32, C1orf53, CCDC159, CCT6B, CDNF, CERS2, CFAP68, COA5, COG2, COQ5, CYB5D2, DCXR, DNAJC30,
ECI2, EPHX1, ETFBKMT, FH, FMC1, FTCDNL1, GAMT, GCSH, GLT8D1, GTF2H5, HAGH, HINT2, HMGCL, HSD17B8, IDNK, IMMP2L, KLHDC9, LYPLAL1, LYRM1, MAPDA, MCEE, METTL23, METTL25B, MOCS2, MRPL24,
MRPS14, MRPS33, MTARC2, NDUFAF1, NSL1, NTPCR, NUDT6, NUDT7, OCEL1, OSGEPL1, OXSM, PCCB, PCYT2, PECR, PEX11B, PEX12, PEX19, PIGP, PIGV, PNPLA4, PNPO, PTGR2, SATL1, SCCPDH, SDHC,
SERPINC1, SIRT3, SIRT5, SMIM11, SMIM11B, SNAPIN, SOD1, SPCS1, SRP9, STK16, SURF1, TACO1, TATDN3, TCTA, TEX56P, THNSL1, TMCO1, TMEM186, TMEM205, TMEM230, TMEM42, USP30, ZMYND12, ZNF396, ZNF563
